# positive regulation of sensory perception of pain

Organism: Macaca mulatta
Source: Gene Ontology annotations
Aspect: biological process
Evidence codes: IBA biological aspect of ancestor; IEA electronic annotation

Any process that activates or increases the frequency, rate or extent of sensory perception of pain.

Genes annotated directly (1):
- ATPSCKMT (ATP synthase c subunit lysine N-methyltransferase): involved in, IEA; IBA

Identifier: GO:1904058
Synonyms: positive regulation of nociception; up regulation of nociception; up regulation of sensory perception of pain; up-regulation of nociception; up-regulation of sensory perception of pain; upregulation of nociception
Parent terms: is a positive regulation of nervous system process; is a regulation of sensory perception of pain
Regulates: positively regulates sensory perception of pain
